Organism: Homo sapiens
Source: Human Phenotype Ontology gene annotations

Genes with this phenotype in their diseases (50):
- STK11 (serine/threonine kinase 11): Peutz-Jeghers syndrome (ORPHA:2869, occasional)
- HLA-DPA1 (major histocompatibility complex, class II, DP alpha 1): Granulomatosis with polyangiitis (ORPHA:900, occasional)
- ERBB2 (erb-b2 receptor tyrosine kinase 2): Hirschsprung disease (ORPHA:388, very frequent)
- SDHC (succinate dehydrogenase complex subunit C): Carney-Stratakis syndrome (ORPHA:97286, frequent); Gastrointestinal stromal tumor (ORPHA:44890, frequent); gastrointestinal stromal tumor (OMIM:606764)
- RET (ret proto-oncogene): Hirschsprung disease (ORPHA:388, very frequent)
- EXT1 (exostosin glycosyltransferase 1): Multiple osteochondromas (ORPHA:321, very rare)
- TNFRSF1A (TNF receptor superfamily member 1A): Tumor necrosis factor receptor 1 associated periodic syndrome (ORPHA:32960, frequent)
- CTLA4 (cytotoxic T-lymphocyte associated protein 4): Granulomatosis with polyangiitis (ORPHA:900, occasional)
- ECE1 (endothelin converting enzyme 1): Hirschsprung disease (ORPHA:388, very frequent)
- NOD2 (nucleotide binding oligomerization domain containing 2): inflammatory bowel disease 1 (OMIM:266600)
- SDHD (succinate dehydrogenase complex subunit D): Carney-Stratakis syndrome (ORPHA:97286, frequent)
- PDGFRB (platelet derived growth factor receptor beta): Infantile myofibromatosis (ORPHA:2591, occasional)
- CD55 (CD55 molecule (Cromer blood group)): protein-losing enteropathy (OMIM:226300)
- SREBF1 (sterol regulatory element binding transcription factor 1): Hirschsprung disease (ORPHA:388, very frequent)
- CTNNB1 (catenin beta 1): Desmoid tumor (ORPHA:873, occasional)
- SDHB (succinate dehydrogenase complex iron sulfur subunit B): Carney-Stratakis syndrome (ORPHA:97286, frequent); Gastrointestinal stromal tumor (ORPHA:44890, frequent); gastrointestinal stromal tumor (OMIM:606764)
- SDHA (succinate dehydrogenase complex flavoprotein subunit A): Carney-Stratakis syndrome (ORPHA:97286, frequent); Gastrointestinal stromal tumor (ORPHA:44890, frequent)
- SEMA3D (semaphorin 3D): Hirschsprung disease (ORPHA:388, very frequent)
- CALR (calreticulin): Budd-Chiari syndrome (ORPHA:131, occasional)
- ERCC2 (ERCC excision repair 2, TFIIH core complex helicase subunit): trichothiodystrophy 1, photosensitive (OMIM:601675)
- TTC7A (tetratricopeptide repeat domain 7A): gastrointestinal defects and immunodeficiency syndrome 1 (OMIM:243150, 3/3)
- NRTN (neurturin): Hirschsprung disease (ORPHA:388, very frequent)
- PRTN3 (proteinase 3): Granulomatosis with polyangiitis (ORPHA:900, occasional)
- MVK (mevalonate kinase): Hyperimmunoglobulinemia D with periodic fever (ORPHA:343, occasional)
- ERBB3 (erb-b2 receptor tyrosine kinase 3): Hirschsprung disease (ORPHA:388, very frequent)
- ATP7A (ATPase copper transporting alpha): Hirschsprung disease (ORPHA:388, very frequent)
- EFEMP1 (EGF-like fibulin extracellular matrix protein 1): cutis laxa, autosomal recessive, type 1d (OMIM:620780, 1/4)
- PDGFRA (platelet derived growth factor receptor alpha): Gastrointestinal stromal tumor (ORPHA:44890, frequent)
- TBCE (tubulin folding cofactor E): Sanjad-Sakati syndrome (ORPHA:2323, occasional)
- SMO (smoothened, frizzled class receptor): Hirschsprung disease (ORPHA:388, very frequent)
- MYH11 (myosin heavy chain 11): visceral myopathy 2 (OMIM:619350, 1/7)
- SOX10 (SRY-box transcription factor 10): Waardenburg-Shah syndrome (ORPHA:897, very frequent)
- APC (APC regulator of Wnt signaling pathway): Desmoid tumor (ORPHA:873, occasional)
- JAK3 (Janus kinase 3): T-B+ severe combined immunodeficiency due to JAK3 deficiency (OMIM:600802)
- EDNRB (endothelin receptor type B): Hirschsprung disease (ORPHA:388, very frequent); Waardenburg-Shah syndrome (ORPHA:897, very frequent)
- KIT (KIT proto-oncogene, receptor tyrosine kinase): Gastrointestinal stromal tumor (ORPHA:44890, frequent); gastrointestinal stromal tumor (OMIM:606764)
- EDN3 (endothelin 3): Hirschsprung disease (ORPHA:388, very frequent); Waardenburg-Shah syndrome (ORPHA:897, very frequent)
- MEFV (MEFV innate immunity regulator, pyrin): Familial Mediterranean fever (ORPHA:342, occasional)
- JAK2 (Janus kinase 2): Budd-Chiari syndrome (ORPHA:131, occasional)
- MITF (melanocyte inducing transcription factor): Waardenburg-Shah syndrome (ORPHA:897, very frequent)
- MYC (MYC proto-oncogene, bHLH transcription factor): Burkitt lymphoma (ORPHA:543, occasional)
- F5 (coagulation factor V): Budd-Chiari syndrome (ORPHA:131, occasional)
- ABCD1 (ATP binding cassette subfamily D member 1): Hirschsprung disease (ORPHA:388, very frequent)
- EXT2 (exostosin glycosyltransferase 2): Multiple osteochondromas (ORPHA:321, very rare)
- SEMA3C (semaphorin 3C): Hirschsprung disease (ORPHA:388, very frequent)
- IL6 (interleukin 6): inflammatory bowel disease 1 (OMIM:266600)
- NOTCH3 (notch receptor 3): Infantile myofibromatosis (ORPHA:2591, occasional)
- HLA-DPB1 (major histocompatibility complex, class II, DP beta 1): Granulomatosis with polyangiitis (ORPHA:900, occasional)
- PTPN22 (protein tyrosine phosphatase non-receptor type 22): Granulomatosis with polyangiitis (ORPHA:900, occasional)
- GDNF (glial cell derived neurotrophic factor): Hirschsprung disease (ORPHA:388, very frequent)

Further genes annotated to more specific terms (33):
HFE, GCLC, EWSR1, KCNN4, FAH, SLC6A8, GUCY2C, HMOX1, CLCA4, KIF26A, SLC11A1, MTRFR, EDNRA, FOXP3, SERPINA1, FCGR2A, SLC26A9, ARPC5, TGFB1, HMBS, CEACAM6, WT1, CAVIN1, PPOX, CFTR,
STX1A, MIF, SLC18A3, DCTN4, SLC6A14, CEACAM3, SLC9A3, GSTM3

Phenotype: Intestinal obstruction
Blockage or impairment of the normal flow of the contents of the intestine towards the anal canal.
Identifier: HP:0005214
Synonyms: Bowel obstruction; Intestinal blockage
Parent terms: is a Abnormal intestine morphology; is a Gastrointestinal obstruction
Child terms with annotated genes: Ileus (34)
